Organism: Mus musculus
Source: Gene Ontology annotations
Aspect: biological process
Evidence codes: IMP mutant phenotype

Genes annotated directly (2):
- Cngb1 (cyclic nucleotide gated channel beta 1): acts upstream of, IMP PMID:28053034
- Slc24a4 (solute carrier family 24 (sodium/potassium/calcium exchanger), member 4): acts upstream of, IMP PMID:28053034

GO term: olfactory nerve maturation
A developmental process, independent of morphogenetic (shape) change, that is required for the olfactory nerve to attain its fully functional state. The olfactory nerve is a collection of sensory nerve rootlets that extend down from the olfactory bulb to the olfactory mucosa of the upper parts of the nasal cavity. This nerve conducts odor information to the brainstem.
Identifier: GO:0021630
Synonyms: CN I maturation
Parent terms: is a cranial nerve maturation; part of olfactory nerve development
